# establishment of skin barrier

Organism: Mus musculus
Source: miEAA, miRPathDB GO Biological process mature

microRNAs (2):
- mmu-miR-186-5p
- mmu-miR-142a-5p
